GO term: negative regulation of septation initiation signaling
Species: Nakaseomyces glabratus CBS 138
Database: Gene Ontology annotations
Description: Any process that stops, prevents, or reduces the frequency, rate or extent of septation initiation signaling.
Identifier: GO:0031030
Synonyms: down regulation of septation initiation signaling; down-regulation of septation initiation signaling; downregulation of septation initiation signaling; negative regulation of septation initiation network; negative regulation of septation initiation signalling
Parent terms: is a regulation of septation initiation signaling; is a negative regulation of small GTPase mediated signal transduction
Regulates: negatively regulates septation initiation signaling
Aspect: biological process
Evidence codes: IEA electronic annotation

Genes annotated directly: acts upstream of or within, IEA (5):
CAGL0F01397g, CAGL0F06391g, CAGL0H06281g, CAGL0L06182g, CAGL0M10890g
